Organism: Danio rerio
Source: FishEnrichr library Phenotype GeneRIF
Set type: genes linked to the term through PubMed papers that mention both

Genes (12):
cryaa, ddx39ab, dnmt1, fgf19, fn1a, gdf6a, hsf4, hsp70.3, itga5, ptk2ab, tp53, uhrf1

Gene list: lens fiber cell differentiation
